Set: G02628JF
Species: Homo sapiens
Database: Enrichr library GlyGen Glycosylated Proteins 2022
Set type: proteins carrying a glycan
Resource: https://www.glygen.org/

Genes (33):
IL18BP FN1 GNS APOD MMP1 GFRA1 GOLGA8A PROC PTGDS CLU RIF1 AZGP1 CCDC138 GLG1 HP HSPG2 PIGR PRELP PAEP BGN YTHDF3 SERPINA1 ST3GAL1 OLFML3 CSN1S1
UMOD EFNA3 PIP GOLM1 GOLGA8B TM9SF3 LUM LTF
